Organism: Mus musculus
Source: MSigDB 2026.2.Mm, GO biological process

Members (44):
- Acta2 (actin alpha 2, smooth muscle, aorta)
- Actr3 (ARP3 actin-related protein 3)
- Adipor2 (adiponectin receptor 2)
- Ager (advanced glycosylation end product-specific receptor)
- Akap12 (A kinase anchor protein 12)
- Akt1 (Akt serine/threonine kinase 1)
- Appl1 (adaptor protein, phosphotyrosine interaction, PH domain and leucine zipper containing 1)
- Appl2 (adaptor protein, phosphotyrosine interaction, PH domain and leucine zipper containing 2)
- Arhgap4 (Rho GTPase activating protein 4)
- Bag4 (BCL2-associated athanogene 4)
- Braf (B-Raf proto-oncogene, serine/threonine kinase)
- Cln3 (CLN3 lysosomal/endosomal transmembrane protein, battenin)
- Coro1c (coronin, actin binding protein 1C)
- Cygb (cytoglobin)
- Ddr2 (discoidin domain receptor family, member 2)
- Dmtn (dematin actin binding protein)
- Fer (FER tyrosine kinase)
- Fgf2 (fibroblast growth factor 2)
- Fgfr1 (fibroblast growth factor receptor 1)
- Gna12 (guanine nucleotide binding protein, alpha 12)
- Has1 (hyaluronan synthase 1)
- Hyal2 (hyaluronoglucosaminidase 2)
- Itgb1 (integrin beta 1 (fibronectin receptor beta))
- Itgb1bp1 (integrin beta 1 binding protein 1)
- Itgb3 (integrin beta 3)
- Macir (macrophage immunometabolism regulator)
- Mrtfa (myocardin related transcription factor A)
- Mta2 (metastasis-associated gene family, member 2)
- Pak1 (p21 (RAC1) activated kinase 1)
- Pak3 (p21 (RAC1) activated kinase 3)
- Prkce (protein kinase C, epsilon)
- Prr5l (proline rich 5 like)
- Ptk2 (PTK2 protein tyrosine kinase 2)
- Rac1 (Rac family small GTPase 1)
- Rcc2 (regulator of chromosome condensation 2)
- Rffl (ring finger and FYVE like domain containing protein)
- Sdc4 (syndecan 4)
- Slc8a1 (solute carrier family 8 (sodium/calcium exchanger), member 1)
- Tgfb1 (transforming growth factor, beta 1)
- Thbs1 (thrombospondin 1)
- Tsc2 (TSC complex subunit 2)
- Uts2 (urotensin 2)
- Wdpcp (WD repeat containing planar cell polarity effector)
- Zeb2 (zinc finger E-box binding homeobox 2)

Set: GOBP_REGULATION_OF_FIBROBLAST_MIGRATION
regulation of fibroblast migration
Exact source: GO:0010762
